Organism: Bos taurus
Source: Gene Ontology annotations
Aspect: biological process
Evidence codes: IEA electronic annotation

Genes annotated directly (1):
- STRA6 (signaling receptor and transporter of retinol STRA6): involved in, IEA

Further genes annotated to more specific terms (9):
- AGRP (agouti related neuropeptide)
- CFAP20 (cilia and flagella associated protein 20)
- DRD2 (dopamine receptor D2)
- GH1 (growth hormone 1)
- GRP (gastrin releasing peptide)
- GRPR (gastrin releasing peptide receptor)
- INSL5 (insulin like 5)
- MEF2C (myocyte enhancer factor 2C)
- NR4A3 (nuclear receptor subfamily 4 group A member 3)

GO term: positive regulation of behavior
Any process that activates or increases the frequency, rate or extent of behavior, the internally coordinated responses (actions or inactions) of whole living organisms (individuals or groups) to internal or external stimuli.
Identifier: GO:0048520
Synonyms: up regulation of behavior; up-regulation of behavior; upregulation of behavior
Parent terms: is a regulation of behavior; is a positive regulation of multicellular organismal process
Regulates: positively regulates behavior
Child terms with annotated genes: positive regulation of feeding behavior (5); positive regulation of behavioral fear response (4)
